Organism: Homo sapiens
Source: DisGeNET, all sources
Class: Congenital Abnormality

Score 0.1 to 0.3 (24):
COL2A1, FBN1, GPC4, FGD1, FGFR1, FHL1, GATA1, GPC3, IHH, LBR, PRKAR1A, PTH1R, RPS6KA3, OFD1, RAI1, SPECC1L, DYM, BCOR, PPP2R3C, IFT80, TBL1XR1, ADAMTS10, B3GLCT, ASXL1

Disease: Spade-like hand
UMLS: C0264142
